Transcription factor: DOT1L (DOT1 like histone lysine methyltransferase)
Species: Homo sapiens
Database: TFLink, small- and large-scale evidence

Targets (256):
ABCA3, ACBD4, ACTR1A, ADGRB2, ADGRV1, ADIPOR2, ADPRS, AGPAT4, AHCYL2, ALG10, ANKRD26, AP3B1, APAF1, ARID1A, ARRDC3, ARSK, ASDURF, ASH1L, ASNSD1, ATAD3A, ATF7IP, ATOSA, BCAR3, BEX4, BPTF,
BTF3, BTRC, C11orf65, C19orf53, C4orf33, CACYBP, CAMTA1, CCDC18, CCDC59, CCNYL1, CDC25C, CDC42BPA, CDC73, CDKN2C, CENPL, CFAP57, CFAP95, CHCHD7, COX7A2L, CUL4A, CXCL12, DAD1, DARS2, DAZAP2, DDX39B,
DHX9, DISP1, DNAJB11, DNAJC11, DNM1L, DOT1L, DPP9, DSE, DTL, DYNC2I1, DYRK4, EBNA1BP2, ECHDC2, EEF1A1, EEF1G, EFCAB7, EFEMP2, EIF2B3, EIF2D, EIF3F, EME1, ERCC4, ERLEC1, ERP27, ERVK3-1,
EXD2, EXOC8, FAF1, FAM171B, FAM219A, FAM53C, FAN1, FBXO45, FCMR, G3BP1, GEMIN6, GMEB1, GOLPH3L, GOSR1, GPS2, GRB2, GRIA3, GSTM3, H2AC6, H2AX, H2BC18, H6PD, HDGF, HEMK2, HEXIM1,
HEXIM2, HIGD2A, HNRNPAB, ID2, IER5, ILF2, INTS5, INTS7, IPO13, ISLR, ITPR1, KANSL2, KANSL3, KCMF1, KHDRBS1, KLRG1, KMT2D, KRR1, KXD1, LEO1, LGALS3BP, LIAS, LRP6, LYPD6B, M6PR,
MAP1S, MAP3K6, MCCC1, MCUR1, MED11, METTL25, MFN1, MIA3, MRPL27, MTOR, NBPF1, NDUFS7, NNMT, NOB1, NOL11, NOP16, NPAS4, NXF1, ODF2L, PABIR1, PARK7, PARL, PARP6, PDCD10, PEX5L,
PFDN1, PHACTR4, PIGL, PLAG1, PLXNB3, POLR2A, POP1, PPARG, PRC1, PRCC, PRKAB2, PRMT2, PRMT5, PSMC4, PTBP2, PTCD3, PTMS, RAD54L, RANBP10, RANBP9, RAPGEF6, RCC1, RFX2, RIDA, RPL10A,
RPL11, RPL18, RPL24, RPL36, RPL41, RPL5, RPL8, RPL9, RPLP0, RPS16, RPS27, RPS4X, RPS6KB1, RPS7, RPTOR, RSRP1, SCLT1, SERPINI1, SF3A3, SKIC3, SLC2A3, SLC30A6, SLC3A2, SLC9A1, SMG8,
SNAPC5, SNRNP27, SPDL1, SPEG, SPHK2, SPRTN, SRSF7, SS18, STAM2, STAT3, SUPT5H, TACO1, TANK, TARDBP, TBC1D19, TBCCD1, TBL3, TEX261, THAP2, TMBIM6, TRA2B, TRIT1, TSFM, TSNAX, TSNAXIP1,
TSPYL2, TSPYL4, TSSC4, TTBK2, TTC1, TTC32, TUBD1, UBL7, UBN2, USP42, VPS25, VPS33B, VPS45, VTA1, WDR36, WDR53, YWHAE, ZBTB37, ZBTB4, ZC3H12C, ZC3H15, ZFC3H1, ZNF134, ZNF169, ZNF26,
ZNF286A, ZNF624, ZNF680, ZNF736, ZNF92, ZNFX1
